occupational
Homo sapiens, Harmonizome dataset GeneRIF Biological Term Annotations

Set type: biological term
Association: gene-biological term associations from literature-supported statements describing functions of genes
Measurement: association by literature curation

Genes (58):
NBN TP53 IL18 MT1A TF CYP2E1 EDN1 CD14 NAT1 GSTM1 IL1B CYP2F1 AGT IL1A CYP1B1 MDM2 TGM2 SLC38A8 PON1 BRCA2 PON2 GSTO1 XRCC1 NAT2 ADRB2
MGMT ALAD GSTA1 CXCL8 CDKN1A FLG MMP3 SOD2 CXCR2 PCDH15 CP ERCC1 MMP1 HRAS EGFR SLC6A3 XPA EPHX1 CDKN2A GSTP1 LY96 NR3C1 FGFR3 GSTT1 NOS3
GSTO2 GSK3B MMP9 CFTR HP TNF SERPINA1 VDR
